Gene set: regulation of cell growth (GO:0001558)
Species: Caenorhabditis elegans
Database: WormEnrichr library GO Biological Process 2018
Set type: genes annotated to a Gene Ontology biological process

Genes (13):
- sax-1 (Serine/threonine-protein kinase sax-1)
- sax-7 (Fibronectin type-III domain-containing protein;Neuroglian)
- mnr-1 (Menorin)
- pek-1 (Eukaryotic translation initiation factor 2-alpha kinase pek-1)
- sma-5 (Mitogen-activated protein kinase sma-5;Protein kinase domain-containing protein)
- sma-2 (Dwarfin sma-2;MH2 domain-containing protein)
- dma-1 (LRRCT domain-containing protein)
- daf-15 (Raptor N-terminal CASPase-like domain-containing protein)
- egl-4 (cGMP-dependent protein kinase;cGMP-dependent protein kinase egl-4)
- kpc-1 (Furin-like protease kpc-1)
- tfg-1 (Protein tfg-1)
- sma-4 (Dwarfin sma-4;MH2 domain-containing protein)
- der-2 (Derlin-2)
